Disease: acute porphyria
Species: Xenopus tropicalis
Database: Alliance of Genome Resources disease annotations
Description: A porphyria that has symptom abdominal pain, has symptom neuropathy, has symptom autonomic instability and has symptom psychosis.
Identifier: DOID:3133
Synonyms: acute porphyrias; hepatic porphyria
Parent terms: is a porphyria
Child terms with annotated genes: hereditary coproporphyria (1); erythropoietic protoporphyria (6); porphyria cutanea tarda (30); acute intermittent porphyria (2); variegate porphyria (1); hepatoerythropoietic porphyria (1)
Evidence codes: IEA electronic annotation

Associated genes (2):
- alad (aminolevulinate dehydratase): implicated via orthology, IEA based on ALAD (Hsa)
- g6pd (glucose-6-phosphate dehydrogenase): marker via orthology, IEA based on G6pd (Rno)

Further genes annotated to more specific terms (38):
hmbs, cyp1a1, mhc1-uaa, alas1, clpx, gstm1, mhc1-uba7.6, mhc1-uba7.5, mhc1-uba13, mhc1-uba2.2, mhc1-uba16.2, mhc1-uba16, alas2, mhc1-uba6, mhc1-uba1.2, mhc1-uba7.4, mhc1-uba7.3, azgp1 (provisional), mhc1-uba14, mhc1-uba7.2, mhc1-uda, mhc1-uba4, mhc1-uba13.2, fech, LOC100490728,
ppox, mhc1-uba5, mhc1-uba16.3, cpox, mhc1-uca, mhc1-uba13.4, abcg2, mhc1-uba12, uros, mhc1-uba13.3, urod, mr1l, mhc1-uba15
